Organism: Homo sapiens
Source: miEAA, miRTarBase mature

microRNAs (24):
- hsa-miR-106a-5p
- hsa-miR-1255a
- hsa-miR-1255b-5p
- hsa-miR-17-5p
- hsa-miR-1911-5p
- hsa-miR-296-3p
- hsa-miR-3126-3p
- hsa-miR-3176
- hsa-miR-3184-5p
- hsa-miR-3190-5p
- hsa-miR-3922-3p
- hsa-miR-423-5p
- hsa-miR-432-3p
- hsa-miR-4510
- hsa-miR-4709-3p
- hsa-miR-571
- hsa-miR-6127
- hsa-miR-6129
- hsa-miR-6130
- hsa-miR-6133
- hsa-miR-624-5p
- hsa-miR-6744-5p
- hsa-miR-6869-5p
- hsa-miR-6873-5p

microRNA set: CHTF8
